rejection
Homo sapiens, Harmonizome dataset GeneRIF Biological Term Annotations

Set type: biological term
Association: gene-biological term associations from literature-supported statements describing functions of genes
Measurement: association by literature curation

Genes (270):
LCN2, SFTPA1, OPRM1, FASLG, HLA-DOA, S100A8, HGF, GCH1, NPPB, PROCR, CFLAR, CCL4, HSPA1A, CX3CL1, PTX3, ICAM1, TAP1, IL1R2, TNFSF10, CCL20, ITGAV, FGFR2, SLC5A5, HLA-DQB1, MIR155,
GSTO2, TNFSF4, MBL3P, IDO1, CXCR5, ITGB3, LILRB4, PDCD1, GSTT1, AGTR1, CD14, DUSP2, EIF2S1, ACKR1, TNF, PIBF1, CAPNS1, CR1, CD46, NCR3, IL7, IL10, VCAM1, SOCS1, C4A,
FOXP3, ACKR2, BAG6, HMOX1, DPP4, CCR2, TNFSF13, IMPDH1, TLR2, IL4, IMPDH2, GBP2, IL6R, CYP3A4, RNF41, CD28, MUC1, TGFB1, CD4, FCGR2B, FAS, FLT3, HLA-A, CXCL8, MIR142,
CYP3A5, CCR6, F3, ABCB1, SOD2, TNFAIP3, CREBZF, PRF1, IL17RA, FGL2, SIGLEC1, FCGR1A, MIR499A, CDKN1A, TNFSF18, MMP2, CXCL13, IL33R, TNFRSF8, MIR196A2, VDR, PRKCZ, CXCL10, FUT1, HSPG2,
IL2, CCR7, TNFRSF1B, TLR3, HLA-DPB1, CYP2E1, MARCHF8, IL6, PTPRC, C4B, DCAF12, CD55, LILRB1, GPX1, EPHA2, FAIM, CCL5, CCL3L1, IL2RA, SOD1, CADM1, CD63, IL1B, IL11, CX3CR1,
SIRPA, IL9, CD44, CXCR4, HSPB1, IL1RN, FCN3, GZMB, APOA1, HAVCR2, MMP9, SERPINA3, AHSG, CXCR1, ENTPD1, CXCL12, PTGS2, ACE, ALB, NOS2, TLR9, JAK3, NT5C1A, IL23R, CYBA,
SLC6A4, CRP, CCR5, IL15, GSTM1, SLC6A19, IFNL3, ATP2A2, CDH5, ARHGAP45, TRB, CD27, ITGAM, UGT2B7, TLR4, PLAUR, CXCL9, TNFRSF1A, TNFSF13B, GNLY, VEGFA, TIPE2, BTLA, NFKB1, IL17A,
HLA-DRA, CD70, MIR145, MET, IFI16, PTPN22, CD40LG, PDGFB, CD86, TPMT, PLAU, CYP1A2, KRT1, ANXA5, IL3, STAT4, TNFRSF14, KITLG, CTLA4, SERPINB9, IFNG, MCM2, MIR146A, MAPK7, TNFRSF4,
MIR223, PA2G4, CYP2C9, JUN, HSPD1, HNRNPD, ICOS, CHI3L1, BAG4, MS4A1, CRTAM, IL21, ITGAE, TGFA, CD200, TNFRSF9, TNFRSF11B, HLA-C, IL12B, IL20, KLRK1, HRH2, CD69, IKBKB, CD40,
TGFBR2, AIF1, FGFR1, MX1, CCL4L2, IL32, MICA, FCN2, TNFRSF25, TIMP1, IL17F, CD47, KRT7, FCGR2A, F5, THBS1, MBL2, KIR2DL4, HMGB1, HLA-G, GSTP1, FAIM2, NOS3, MIR210, CCL2,
KIR2DS4, CST3, IL2RB, MUC5AC, MADCAM1, MAOA, NEWENTRY, CXCL11, IL23A, C5AR1, TIMP2, IL33, C3, RYR2, KIR2DS5, IL18, SERPINA1, CAPN1, MYO18A, HLA-DQA1
